Organism: Homo sapiens
Source: DSigDB
Evidence: ChEMBL activity

Targets (3):
- EHMT2 (euchromatic histone lysine methyltransferase 2): Potency 5623.4 nM; Potency 7943.3 nM
- HPGD (15-hydroxyprostaglandin dehydrogenase): Potency 3162.3 nM
- HSD17B10 (hydroxysteroid 17-beta dehydrogenase 10): Potency 3981.1 nM

Compound: mesoridazine
